TG(15:0/18:4(6Z,9Z,12Z,15Z)/22:4(7Z,10Z,13Z,16Z))
Homo sapiens, Harmonizome dataset HMDB Metabolites of Enzymes

Link: http://www.hmdb.ca/metabolites/HMDB43676
Set type: metabolite
Association: protein-metabolite associations by manual literature curation
Measurement: association by literature curation

Genes (34):
MOGAT3, APOB, APOE, CPT1A, PNLIPRP1, APOA5, P4HB, LIPG, CES1, PNPLA4, PNLIP, LIPF, CPT1B, MOGAT1, LIPA, APOC3, CD36, MOGAT2, PNPLA3, PNLIPRP2, PLB1, SLC27A1, APOA4, DGAT1, LIPE,
CEL, CPT2, DGAT2, LIPC, APOA1, CETP, LPL, MGLL, MTTP
